Organism: Homo sapiens
Source: Enrichr library Rummagene transcription factors
Set type: gene sets mined from supplementary tables of open-access papers
Resource: https://rummagene.com/

Genes (1137):
ASMT, SMOC2, CA2, KRTAP10-2, DHX37, RAB40C, SPHK1, PPP1R14C, PCDHB7, TRAF7, BCKDK, DCTD, MTG2, DMBX1, UNC5A, CYP2S1, HEYL, SBF1, TNNI1, TMTC2, VPS18, PRR15, ST8SIA1, NIPAL4, MSI1,
CACNB3, SLC5A7, VSX2, PCDHA9, TTC34, RSPH14, FHDC1, PGRMC1, MOB2, POP7, NAT10, ATP9B, TTLL2, KSR2, TRARG1, GRK6, FHIT, HS6ST2, NRXN1, ZXDA, LEP, MDGA2, LY6K, SULT4A1, ABCD1,
IFNL3, LDLR, CACNA1E, ZC4H2, CACTIN, PDCD2, INO80, RAPSN, TMEM132B, SLC22A3, PLXNB1, FAM229B, RTN4RL1, PLXND1, C1QB, PDIA5, VWF, EPS8L2, WDR18, RASGEF1C, ZSWIM9, KAZALD1, CASZ1, RAB20, FBXO27,
RANGAP1, MIB2, POLR3E, LDB2, KCNA10, ZNF354C, PCNX1, NYX, EMC6, MARCHF8, CRB1, SRC, ATP4A, STAU2, HCN2, TPRG1L, ACSS1, DNER, ZPBP2, PLXNB2, CEND1, MFGE8, ZAN, LRFN1, LMTK3,
PCDH7, SLC47A2, DMRTA1, IRX2, DEGS2, PGF, ZNF670, WFS1, ELOVL3, THY1, DUSP22, PSAT1, GHRHR, AGRN, SETD1B, PDXK, PAX3, OSBPL5, MR1, SSR1, TEX19, IHO1, CYP11B1, SH3TC1, SH3D19,
ZIC4, ZFP42, UQCR10, HTR1B, RREB1, SUPT20H, CENPB, HUWE1, ZBTB17, ASAP3, PTPRS, CXCR5, ROBO2, ABLIM2, CT47A3, B4GALNT1, PCCA, ZSWIM4, FEM1A, SPECC1, FLII, SAP25, NKX2-2, GLI3, ANKRD9,
CELF6, NFIC, LHFPL6, KCNQ1, IGFBP7, RAPGEF6, LYPLA1, RBM33, TARS3, PTGR3, ANGPT4, GPR35, CGB1, EEF1A2, ZBBX, CEP170B, MANF, BAIAP2, TAFA5, CLUH, CFAP74, SAXO1, PARP11, FAM181B, ATAD3C,
SLC22A1, PEMT, RHO, CTTN, PAQR9, WDR45B, BTNL9, ACR, TUBG2, NAP1L5, ZNF804B, KCNJ4, FZD9, NKAIN4, TCFL5, NELFA, FAM187B, GYPC, PTGIS, ARID3A, LRFN5, MAP2K7, ASCL2, SHC4, ZNF716,
CHST12, ECT2L, NKX6-2, PTPN18, ROBO3, ARHGAP39, ZNF750, KCP, VAPA, MAP2, HS3ST2, CPSF4L, PCDH10, RGMA, BRINP3, ZBTB43, CLRN3, LMF1, TBX15, KCNAB1, OTOG, CBFA2T3, HPCAL1, KRT76, THOP1,
PTK7, SORCS1, ATP12A, CMTM8, ZIC3, BRF1, AFAP1L2, KCTD11, ZNF23, GATAD2B, ZNF366, CD8A, PHYHD1, ZNF208, CETN2, ALKAL2, PIEZO1, KRTAP10-9, MTA1, ZNF786, NUDT18, SP140, TMEM132D, MMUT, CACNA1H,
BRSK2, SHROOM2, VGLL4, KLHL41, DIXDC1, HTR7, PDIA2, ASL, MYCLP1, DHX40, RIMS1, KCNK9, TBX1, ASNS, PRRG1, PNRC1, ARX, RELT, OS9, ARPP21, CGB3, MVB12B, FLT4, OPRM1, MALL,
NIFK, CBX7, CDKN1A, SNX16, KCNQ2, CT47A4, ITGB2, PLCXD1, PTCH1, RAP1GAP2, BEX2, HDGFL2, CRMP1, ADARB2, HDAC4, PPM1F, FBL, LUZP2, ADAMTSL1, APEH, R3HCC1, NCCRP1, CDC23, CEP112, FBXO45,
GNA12, DIO3, RCAN3, GNB2, ADGRA1, SNTG1, TRPM4, IRF4, DCAF4, TLX1, MYCL, GALNT9, CT47A7, OCA2, FTHL17, ABHD17A, GAK, SLC4A3, SURF6, IMPA2, PSMG2, SLA2, PLA2G4B, KCNA4, SHH,
ANXA11, CYP11B2, CT47A8, PGR, UBE2I, CNNM1, TRPM2, GARIN1A, ARRDC4, ZNF708, ZDHHC22, GDF5, MROH5, SLC1A6, FAM167A, ZNF732, MMP15, PROX1, M1AP, COL18A1, PHB1, AP3D1, HPS3, NWD2, PITX2,
TOB2, TMEM248, DAPK1, PARP12, SLC6A19, LTBR, CAPG, HEXD, ACTL9, GPC1, ZNF629, NUDT11, ANKRD11, IARS1, PCDHGA11, YTHDC2, SLC5A5, ERCC6L2, ST6GALNAC1, ZFAND3, EIF2A, RAG2, COL23A1, PAX2, SYT1,
ATAD3A, KRTAP10-3, TMEM9B, C8B, NBEA, RALGAPA2, PDK2, NDUFAB1, PTPN4, GFRA4, GPD2, TNFSF11, GPC4, SBF2, MANEA, ZNF718, ATP2B2, CT47B1, TMED4, FXYD3, GREB1L, SMAP2, ENOX1, GREB1, MUC5B,
WDR37, JAKMIP3, OR4F29, POLD1, SLC6A4, FAM133B, SARS2, TRPM3, TBCD, CGB5, ALPP, PYCARD, FAM131A, PKD1L1, PHETA1, PCDHA7, RUBCNL, CCDC200, PRM3, TBC1D9B, PTPRF, TRIM8, P2RX5, CRYBA2, COL22A1,
NTSR1, PSPN, TMEM132C, TSC2, FOXK2, SZRD1, ZNF107, MEF2A, SEMA3G, ACADS, DAAM2, MTERF2, CLDN14, TMEM192, MAN2A1, MAP1LC3A, SHISA3, TCHHL1, ALOX12B, OPRK1, TFAP2E, ADAP1, ZBTB7C, XRN2, GFOD1,
CYTH4, CHST5, ENTPD8, MICALL1, NEXMIF, JMJD7-PLA2G4B, ADGRB3, DIP2A, PNPLA5, SLC16A2, KCND2, INTS1, CACUL1, OGDHL, ST8SIA3, FES, SCFD2, QPRT, PHYHIPL, SLC25A52, ACTL7B, HOXC12, H1-10, LRP5, SHTN1,
RPGRIP1L, THSD7B, NOG, CWF19L1, LY86, CDH22, VIPR2, EXOC2, ZNF574, MYO18A, PPP2R2B, MICALL2, NUDT10, ORAI3, N4BP2, HS3ST4, FOXC1, WT1, ARMCX2, CHRD, BAHD1, RABL6, TMPRSS2, RASA3, NMBR,
ITSN1, TRIM59, LINGO1, PLXNA1, B3GAT1, DLX5, SLC29A4, CD40, IDH2, FRG1, ZNF728, ZNF729, KCNT1, PAX7, PCLO, ATP11A, ANK1, FBLN1, APLNR, KRTAP10-8, TNS1, SLC25A34, SLC38A2, NT5C1B, FEZF1,
KRTAP10-12, MEI1, UBTD2, TVP23A, OBP2B, TMEM174, IGF2, PLA2G4A, SFXN1, IRF2BP1, WNK2, CCDC120, TEX101, ZNF579, LIMCH1, ANKRD46, NXF3, OR4F21, HCCS, GAD1, GGN, NISCH, LHB, LHX3, NOL4,
ZSWIM2, ZNF99, IFNL2, ZNF853, CLCA4, USP29, MAGEE1, HS3ST1, CT47A12, SLCO6A1, WNT2, STK32C, CNPY1, GABRA5, CNTNAP5, KBTBD12, NANOS2, SPINT4, DLGAP3, AGAP1, ARHGAP6, HMGCLL1, BCDIN3D, EPHA10, ODC1,
ABCA3, PRODH2, ATP4B, ARAP2, MEI4, MOK, ESRRA, RIMBP2, CT47A6, SLC17A9, KCNH2, SP4, CTNND1, SOX5, SOX15, TMEM130, MAD1L1, SEPTIN9, RAB5B, ZNF365, PAX9, CT47A2, SOX4, ICOS, LDHB,
MN1, RYR1, GCNT1, HIPK4, GRIA2, EFR3A, CT47A1, ALLC, CRHBP, CIITA, DOK7, DEF8, LLGL2, PTGDS, CCDC185, DCPS, RSRP1, KIAA0319L, PDS5A, DISP3, CGB2, CELSR1, CACNA2D1, ADAM8, CAAP1,
DHRS4L1, EN2, PABPC3, ALPI, PLAC8, TBC1D5, SLC25A51, CACNA1G, SRPRB, PCSK2, ZNF490, SSTR5, DIRAS1, PDE4D, ASS1, ARHGEF4, DIP2C, CPQ, FOXD4, LAMA2, LRP12, GNGT2, GRIK3, CLSTN2, CTIF,
TRIP6, CC2D1A, ALG10B, GALNTL6, TMEM71, NR0B1, ELN, SPSB1, FURIN, CABLES2, TNIP2, SPRY2, GABRA3, RNF122, RALYL, QRFP, ADCY8, REM2, RCAN2, EDIL3, COL6A1, CGB8, CGB7, SLC20A2, MBOAT1,
RNF223, FAM163B, GFRA2, KLHL6, SYNJ2, OXGR1, UTS2, ATG2A, SLC15A1, KRTAP10-10, GNAZ, SECTM1, TRHR, CXCL13, CNTN5, SLC9A8, FAM174A, SH2D1B, PRKCZ, PDE9A, IPMK, ZNF117, ARHGAP4, RUNX1, ADD2,
C1QL2, ZDHHC8, OR10G7, HIP1R, PMEPA1, SUN2, CCL25, EHMT1, BRD3OS, SRL, FOXD4L3, CDX2, BEX1, FAM53A, RGS7, CCDC88B, LTBP1, CDH8, TFAP2B, WDR11, ALX4, ANKRD55, GPR75, MARCO, PCDHGB4,
CLIC6, CDH7, CAST, ADM2, GLT1D1, ZNRF4, LMAN1L, MAMLD1, RNF183, ADAMTS15, ADAM11, FAM133A, FAM241B, SDK1, EPHA8, WSCD1, ARHGEF1, SCAPER, MRPL4, SGCZ, NAF1, ATP2B3, VRTN, EMB, NT5C1B-RDH14,
CIB1, PRKAG2, BCAN, NRARP, PTPRD, CLDN5, CATSPERQ, NEIL3, RFX7, ADCY1, KCNG2, TTBK1, TRIML1, MORF4L1, PCNT, CES4A, RNF130, DUSP9, ZNF275, ARHGEF16, ATG4C, GRID2IP, CWH43, SNED1, PPP6R3,
VWC2, ARHGAP40, SP140L, DSC2, ACSF3, DHRS4L2, OR10G9, PPP6R2, BARHL2, D2HGDH, FREM3, PHTF1, CT47A10, OTULINL, GNPTG, RGN, CAMK2G, TWIST2, HAPLN4, TLE3, GNAI1, HAP1, CHAD, LAPTM4A, MEFV,
PODNL1, TNFRSF11A, RGS3, PCDHA13, FGF3, CT47A5, SLC7A14, PWWP3A, CDH19, BFSP1, ZXDB, IRX1, HTR1A, WRAP73, COLEC11, DLX4, GALR1, FSCB, BRF2, HIF1AN, CD2AP, SLC2A6, FCHO2, LAMP1, SLC25A47,
TPK1, TOP1MT, CNOT6, BEND5, KCNJ12, LRRN4, REEP4, MPRIP, PXN, TET3, MCUR1, WNT7B, FRMPD3, TDRD5, DPY19L2, FOXD4L5, ETV4, CRTAC1, KRTAP10-5, TNRC18, KRTAP10-4, KRT9, ITPRIP, MNS1, ADGRL4,
EGFL7, SLC47A1, KRTAP10-11, MPC1, NKX2-3, ENGASE, PCP4L1, GRIN3B, OR10G8, TPO, WDR38, ELL, TRIP12, SPAG6, OR4F3, PCDH8, GNAT1, RARRES2, SLC39A10, RAP2B, TAF9B, OR10G4, DCAF4L1, CFAP46, DPY19L2P1,
HIP1, AKAP8L, SEC14L4, TBC1D16, DPY19L2P2, FIBCD1, GTSF1, APOB, KLK6, NCOR2, FAM222A, SPRY3, FBRSL1, CYP2W1, SPPL2B, OR4F16, ATP2A1, GGACT, RP1L1, LRPAP1, KCNH8, KLHL13, MIB1, FTH1P19, ANKLE2,
NPSR1, HSPG2, DNAAF5, FGFRL1, ALDH1A1, COL5A1, ANO9, ZNF410, LMX1B, ELFN1, LYPD6, ZSWIM8, YY1, WSB1, RUNX3, FOXD4L6, MYF5, TMEM18, TRIOBP, MYT1L, PROZ, RAP2A, CFAP184, CHRM3, ARHGEF39,
ZNF91, TRIM62, COL6A2, C2CD4C, UNCX, DCAF4L2, KIAA1671, KIF3C, ADGRG1, LIX1, ALG10, HDAC5, ILDR2, TCF3, PRR11, SOX1, UBAC1, EID1, DHRS4, RXFP1, ANAPC5, BSX, EPPK1, UNC5D, OSBP2,
SEC61G, LSP1, SH2D4B, HSPA4, RXRA, OBP2A, TMEM200B, RADIL, PDE6B, ATP13A1, CACNA1A, CCDC102A, SNX22, WDFY3, PLEC, BUD13, REEP3, PCNX2, QKI, PYGB, ACTRT2, KLHL30, CCNG1, NTN5, LGALS3BP,
DMRTB1, TIGD3, ANKRD10, ATAD3B, IFNL1, ADGRB1, FASN, RBM26, PCDHA11, HPN, RHOBTB2, KCNJ18, PLS3, FBXO39, TTYH3, CT47C1, CHST3, MAP3K7, CRAT, WWTR1, GADD45B, ZNF124, MPP2, PABPC1, NFATC1,
CT47A11, TJP3, AJAP1, MATN4, GRM3, WDFY4, SPESP1, PLD5, TP73, TLE2, CLTRN, ERICH1, SALL3, SIX4, EPHB1, AGTR1, ALPG, NR5A1, UBE3C, NR1H2, CLVS2, ZNF136, ARHGAP8, NELL1, TRIM29,
SYBU, GRIN2A, COL16A1, CYP4F3, DIPK1C, COL11A1, MKI67, CKAP4, CRTC1, GSE1, PCDHA10, UBALD1, PDE4C, ZNF90, NLRC3, RHCG, FOXD4L1, SFRP5, SBNO2, KRT78, EDN2, ZBTB7B, FFAR4, POM121L12, ONECUT3,
KRTAP10-6, CPLX2, BTAF1, PLPP3, LRRC4C, SYTL1, DDX25, KIF19, SH3YL1, ARID5A, PTPN5, DDX18, KRTAP10-1, LHX5, CAMK2B, CKM, FIGN, RNF123, SMIM11, KIF21A, RANBP9, SHANK2, CTDP1, SLC38A11, GRIP2,
WASL, CACNA1I, FAM3A, HCN1, PNLIPRP2, MRPL27, ELAVL2, BLVRB, VDAC3, CNTN4, ABO, THEMIS2, MAP2K3, OLFM3, FAM177A1, GABRP, ZNF595, EIF5, FAM184B, SLC25A10, IGSF21, CYLC2, GSC, FOXD4L4, ZNF726,
ZNF804A, CT47A9, MBD3, EDARADD, FRMD4B, ANKRD44, SMG6, FSD1, OTUB1, GJB6, EBF2, TNK2, S1PR4, MEF2D, CHST6, AXIN1, TRPM5, HAPSTR1, AGPAT3, YBX2, UNC13B, NCLN, RAPGEF5, KIF26A, PIN4,
FOXP1, VMAC, HIPK3, GATA5, KANK1, MCF2L, TAFA4, GP9, ADARB1, CYP26B1, NHERF1, BLZF1

Set: PMC7818749-12931 2021 1617 MOESM1 ESM.xlsx-TBX4-ENSEMBL TBX4
Study: PMC7818749
